Organism: Homo sapiens
Source: Harmonizome dataset Pathway Commons Protein-Protein Interactions
Set type: interacting protein
Association: protein-protein associations from low-throughput or high-throughput protein-protein interaction data
Measurement: association by data aggregation

Genes (76):
- ABLIM3 (actin binding LIM protein family member 3)
- ADD3 (adducin 3)
- AHNAK (AHNAK nucleoprotein)
- ALG3 (ALG3 alpha-1,3- mannosyltransferase)
- ARHGEF6 (Rac/Cdc42 guanine nucleotide exchange factor 6)
- ARHGEF7 (Rho guanine nucleotide exchange factor 7)
- BCLAF1 (BCL2 associated transcription factor 1)
- BUD13 (BUD13 spliceosome associated protein)
- CAMK2G (calcium/calmodulin dependent protein kinase II gamma)
- CILK1 (ciliogenesis associated kinase 1)
- CTNNA1 (catenin alpha 1)
- CTNNB1 (catenin beta 1)
- CTNND1 (catenin delta 1)
- CTTN (cortactin)
- DDX21 (DExD-box helicase 21)
- DDX3X (DEAD-box helicase 3 X-linked)
- DDX51 (DEAD-box helicase 51)
- DKC1 (dyskerin pseudouridine synthase 1)
- DTX3L (deltex E3 ubiquitin ligase 3L)
- DYRK1B (dual specificity tyrosine phosphorylation regulated kinase 1B)
- EXOSC9 (exosome component 9)
- FIP1L1 (factor interacting with PAPOLA and CPSF1)
- GFPT1 (glutamine--fructose-6-phosphate transaminase 1)
- GTF3C2 (general transcription factor IIIC subunit 2)
- HACD3 (3-hydroxyacyl-CoA dehydratase 3)
- HSP90AA1 (heat shock protein 90 alpha family class A member 1)
- HSP90AB1 (heat shock protein 90 alpha family class B member 1)
- ILF3 (interleukin enhancer binding factor 3)
- IQSEC1 (IQ motif and Sec7 domain ArfGEF 1)
- JCAD (junctional cadherin 5 associated)
- JUP (junction plakoglobin)
- LAD1 (ladinin 1)
- LARP7 (La ribonucleoprotein 7, transcriptional regulator)
- LIMA1 (LIM domain and actin binding 1)
- LMNA (lamin A/C)
- LMNB1 (lamin B1)
- LMNB2 (lamin B2)
- LSR (lipolysis stimulated lipoprotein receptor)
- LYN (LYN proto-oncogene, Src family tyrosine kinase)
- LZTS2 (leucine zipper tumor suppressor 2)
- MARVELD2 (MARVEL domain containing 2)
- MATR3 (matrin 3)
- MCM2 (minichromosome maintenance complex component 2)
- MCM4 (minichromosome maintenance complex component 4)
- MCM6 (minichromosome maintenance complex component 6)
- MCM7 (minichromosome maintenance complex component 7)
- MIOS (meiosis regulator for oocyte development)
- MYO1C (myosin IC)
- NOP2 (NOP2 nucleolar protein)
- NOP56 (NOP56 ribonucleoprotein)
- NUP88 (nucleoporin 88)
- PKP2 (plakophilin 2)
- PKP3 (plakophilin 3)
- PLEC (plectin)
- PPAN (peter pan homolog)
- PPP1R12A (protein phosphatase 1 regulatory subunit 12A)
- PRKCD (protein kinase C delta)
- PRPF3 (pre-mRNA processing factor 3)
- RBM14 (RNA binding motif protein 14)
- RBM39 (RNA binding motif protein 39)
- RGS7 (regulator of G protein signaling 7)
- RSRC2 (arginine and serine rich coiled-coil 2)
- SDAD1 (SDA1 domain containing 1)
- SIPA1L1 (signal induced proliferation associated 1 like 1)
- SNTB2 (syntrophin beta 2)
- SNW1 (SNW domain containing 1)
- ST6GAL2 (ST6 beta-galactoside alpha-2,6-sialyltransferase 2)
- STT3B (STT3 oligosaccharyltransferase complex catalytic subunit B)
- THRAP3 (thyroid hormone receptor associated protein 3)
- UBC (ubiquitin C)
- USP39 (ubiquitin specific peptidase 39)
- UTP18 (UTP18 small subunit processome component)
- WDR43 (WD repeat domain 43)
- XRN2 (5'-3' exoribonuclease 2)
- ZC3H18 (zinc finger CCCH-type containing 18)
- ZNF185 (zinc finger protein 185 with LIM domain)

Set: TTC7A
tetratricopeptide repeat domain 7A. This gene encodes a protein containing tetratricopeptide repeats. Mutations in this gene disrupt intestinal development and can cause early onset inflammatory bowel disease and intestinal atresia. Alternative splicing results in multiple transcript variants. [provided by RefSeq, Jun 2014] (NCBI Entrez Gene Database, 57217)
Link: http://www.ncbi.nlm.nih.gov/gene/57217
